Phenotype: utilization of phosphorus source: decreased (glycerophosphocholine)
Species: Saccharomyces cerevisiae S288C
Database: Saccharomyces Genome Database phenotype annotations
Parent terms: is a utilization of phosphorus source: decreased

Genes whose perturbation gives this phenotype (2):
- GDE1 (glycerophosphocholine phosphodiesterase): null, classical genetics PMID:16172116
- GIT1 (Git1p): null, classical genetics PMID:16172116
